# TG(18:1(9Z)/20:4(8Z,11Z,14Z,17Z)/22:5(7Z,10Z,13Z,16Z,19Z))

Organism: Homo sapiens
Source: Harmonizome dataset HMDB Metabolites of Enzymes
Set type: metabolite
Association: protein-metabolite associations by manual literature curation
Measurement: association by literature curation

Genes (34):
APOA1, APOA4, APOA5, APOB, APOC3, APOE, CD36, CEL, CES1, CETP, CPT1A, CPT1B, CPT2, DGAT1, DGAT2, LIPA, LIPC, LIPE, LIPF, LIPG, LPL, MGLL, MOGAT1, MOGAT2, MOGAT3,
MTTP, P4HB, PLB1, PNLIP, PNLIPRP1, PNLIPRP2, PNPLA3, PNPLA4, SLC27A1

Link: http://www.hmdb.ca/metabolites/HMDB50218
